PDIK1L (Homo sapiens): relations recorded in curated interaction databases

PDIK1L interacts with ANXA1 (IntAct/BioGRID) [PMID 32707033]; C1orf174 (IntAct/BioGRID) [PMID 25416956, 28514442, 32296183, 32707033, 33961781]; CDC37 (IntAct/BioGRID) [PMID 25036637, 28514442, 32707033, 33961781]; CRNN (IntAct/BioGRID) [PMID 32707033]; CSTB (IntAct/BioGRID) [PMID 32707033]; CTDSPL2 (IntAct/BioGRID) [PMID 28514442, 32296183, 32707033, 33961781, 35021089]; DAZAP2 (IntAct/BioGRID) [PMID 32296183]; FKBP5 (IntAct/BioGRID) [PMID 28514442, 33961781]; HSP90AA1 (IntAct/BioGRID) [PMID 22939624, 28514442, 32707033, 33961781]; HSP90AA5P (IntAct/BioGRID) [PMID 28514442, 33961781]; HSP90AB1 (IntAct/BioGRID) [PMID 22939624, 28514442, 32707033, 33961781]; HSP90AB4P (IntAct/BioGRID) [PMID 28514442, 33961781]; HSPB1 (IntAct/BioGRID) [PMID 32707033]; KPNA2 (BioGRID) [PMID 33961781]; NCBP3 (BioGRID) [PMID 33961781]; OBSL1 (BioGRID) [PMID 31343991]; PDCD11 (BioGRID) [PMID 33961781]; SRC (IntAct/BioGRID) [PMID 28514442, 33961781]; TNF (HPRD) [PMID 8597870].